apolipoprotein C-III deficiency
Rattus norvegicus, Alliance of Genome Resources disease annotations

A cholesterol-ester transfer protein deficiency characterized by elevated levels of alpha-lipoprotein in the blood that has material basis in heterozygous mutation in the APOC3 gene on chromosome 11q23.3.

Identifier: DOID:0111370
Synonyms: APOC3-RELATED CONDITION; HALP2; hyperalphalipoproteinemia 2
Parent terms: is a autosomal dominant disease; is a cholesterol-ester transfer protein deficiency
Child terms with annotated genes: primary hypoalphalipoproteinemia 2 (1)
Evidence codes: IEA electronic annotation

Associated genes (1):
- Apoc3 (apolipoprotein C3): implicated via orthology, IEA based on APOC3 (Hsa)

Further genes annotated to more specific terms (1):
Apoa1
